Organism: Bos taurus
Source: Gene Ontology annotations
Aspect: molecular function
Evidence codes: IEA electronic annotation; ISS sequence or structural similarity

Genes annotated directly (1):
- COQ9 (coenzyme Q9): enables, IEA; ISS

Further genes annotated to more specific terms (21):
- ABCA4 (ATP binding cassette subfamily A member 4)
- CRABP1 (cellular retinoic acid binding protein 1)
- CRABP2 (cellular retinoic acid binding protein 2)
- CYP26A1 (cytochrome P450 family 26 subfamily A member 1)
- CYP26B1 (cytochrome P450 family 26 subfamily B member 1)
- CYP26C1 (cytochrome P450 family 26 subfamily C member 1)
- CYP27C1 (cytochrome P450 family 27 subfamily C member 1)
- CYP2W1 (cytochrome P450 family 2 subfamily W member 1)
- FABP5 (fatty acid binding protein 5)
- LOC101906939 (retinol-binding protein 1)
- NR2F2 (nuclear receptor subfamily 2 group F member 2)
- OPN5 (opsin 5)
- PTGDS (prostaglandin D2 synthase)
- RBP1 (retinol binding protein 1)
- RBP3 (retinol binding protein 3)
- RBP4 (retinol binding protein 4)
- RGR (retinal G protein coupled receptor)
- RHO (rhodopsin)
- RLBP1 (retinaldehyde binding protein 1)
- RXRA (retinoid X receptor alpha)
- SERPINA5 (serpin family A member 5)

GO term: isoprenoid binding
Binding to an isoprenoid compound, isoprene (2-methylbuta-1,3-diene) or compounds containing or derived from linked isoprene (3-methyl-2-butenylene) residues.
Identifier: GO:0019840
Parent terms: is a lipid binding
Child terms with annotated genes: retinoid binding (21)
